Organism: Mus musculus
Source: TFLink, small-scale evidence

Targets (5):
- Gsc (goosecoid homeobox): inferred by curator [TRRUST]; PMID 29087512, 9702197
- Mef2c (myocyte enhancer factor 2C): inferred by curator [TRRUST]; PMID 15363409, 29087512
- Mixl1 (Mix paired-like homeobox): inferred by curator [TRRUST]; PMID 17568773, 29087512, 15982639
- Nodal (nodal growth differentiation factor): inferred by curator [TRRUST]; PMID 29087512, 12642485
- Smad2 (SMAD family member 2): inferred by curator [TRRUST]; PMID 29087512, 9288972

Transcription factor: Foxh1 (forkhead box H1)
